LRRC8A
Homo sapiens, miEAA, NPInter mature

microRNAs (50):
- hsa-miR-34b-3p
- hsa-miR-125b-1-3p
- hsa-miR-4313
- hsa-miR-149-3p
- hsa-miR-411-3p
- hsa-miR-193a-3p
- hsa-miR-9-3p
- hsa-miR-511-5p
- hsa-miR-3127-5p
- hsa-miR-320b
- hsa-miR-320c
- hsa-miR-449a
- hsa-miR-1915-3p
- hsa-miR-193b-3p
- hsa-miR-320a-3p
- hsa-miR-181a-3p
- hsa-miR-4307
- hsa-miR-4303
- hsa-miR-648
- hsa-miR-1913
- hsa-miR-98-5p
- hsa-miR-184
- hsa-miR-4261
- hsa-miR-570-3p
- hsa-miR-29b-2-5p
- hsa-miR-369-3p
- hsa-miR-3119
- hsa-miR-129-2-3p
- hsa-miR-196a-3p
- hsa-miR-320d
- hsa-miR-186-3p
- hsa-miR-425-3p
- hsa-miR-374c-5p
- hsa-miR-379-3p
- hsa-miR-3140-3p
- hsa-miR-655-3p
- hsa-miR-449b-3p
- hsa-miR-647
- hsa-miR-4328
- hsa-miR-3159
- hsa-miR-181c-3p
- hsa-miR-561-3p
- hsa-miR-1290
- hsa-miR-4319
- hsa-miR-323b-3p
- hsa-miR-544b
- hsa-miR-607
- hsa-miR-330-3p
- hsa-miR-125a-3p
- hsa-miR-196b-3p
